ZNF556 (zinc finger protein 556)
Homo sapiens, ChEA3, GTEx co-expression library

Content: the 300 genes whose expression follows the factor's most closely across GTEx samples

Co-expressed genes (300):
XPO4 ATP1B4 TNNI1 MYOT ANK1 SEMA6C LINP1 VHRT CA3 MYOZ3 TRIM72 VGLL2 LINC02308 KLHL34 YIPF7 TAL2 CLCN1 KLHL33 ANKRD39 DUSP29 TMEM38A CASQ1 PKIA CACNA1S KCNA7
C10orf71 MYL6B LINC01634 MYADML2 FNDC5 TRIM7 DPF3 NT5C1A MYL1 LRRC20 TNNT1 MAMSTR KCNJ12 APOBEC2 ANKRD23 CAVIN4 SMTNL1 AMPD1 LRRC39 MCU KBTBD12 ASB16 ACTA1 MYOZ1 LMOD3
PRSS56 MIR1-1HG RPP14 SRPK3 SLC25A34 TMOD4 CUTC CACNG6 DUSP13B DUSP26 ASB14 CIROZ MIEF2 CCDC28B SYPL2 ASB5 TPM3 PYGM FKBP3 CCDC43 CAPN3 LINC01372 PRECSIT CAV3 ASB10
STAC3 AGL LINC02541 RAPSN RTN2 IDI2 PCBD2 CECR2 ART1 PPP1R3A MAPK12 LBX1 PRKCQ PHKG1 SLN DUSP28 GYS1 RPL3L CUL5 SOX9-AS1 GADL1 FBP2 RNF123 JPH1 ASB12
FSD2 MRPL23-AS1 PPP2R3A LINC01489 RPUSD4 MYLK2 MYOD1 L2HGDH MAFA JSRP1 ENO3 MYL11 PROB1 TRDN VN1R1 CDH15 FEM1A MYF5 CHRNA10 SUCLA2 TNNI2 TXLNB TUBA8 MIR133A1HG VDAC3
E2F8 USP13 UBE2D4 MSS51 ZYG11B MYPN TGFB2-AS1 CKM FGF6 SLC36A2 SPTB PPP1R27 SIX1 MYBPC1 CDNF PDCD2L HYAL4 SLC8A3 LINGO4 PHTF2 PYGO1 MTLN LMO1 CACNG1 KBTBD13
MACROD1 MYO18A ADSS1 SLCO5A1 CYB5R1 DTWD2 TNNT3 POPDC3 KLHL40 DCAF6 ZNF41 LRRC30 ASB15 KCNJ11 ADSL RRAGD RMND5A RYR1 PTGES3L LINC01091 CAMSAP1 PDK2 FXR1 GBX1 FHL3
SH3BGR POLB BEST3 CEP85 KLHL41 C15orf61 BIN1 VWA8 USF3 UQCC6 MNAT1 NIPSNAP2 LRRC38 LRRC47 SCN4A HJV ENDOG PAX7 NIPSNAP3B TMEM143 CACNA2D1 CAND2 PACSIN3 FITM1 PRPH2
ANO5 ASB8 PPP3CB ASB18 P2RX6 BTBD1 MYBPC2 LRRC2 NAA50 NEU3 SCN1B TRIM54 PLCD4 TNNC2 COQ8A LINC01854 STH TMCC1 P2RY2 TCEA3 MYH7 GPATCH8 OBSCN NARS2 SIX4
XIRP2 GUF1 MRLN ATP2A1 CAP2 PGM1 CIPC PRKAG3 ZNF774 SLC25A12 MKRN2OS LINC00515 MYOG SMCO1 PGPEP1L ITIH6 MRS2 ACVR2B-AS1 PERM1 ATXN7L2 CHRNB1 RTN4IP1 CACNB1 LIAS SMTNL2
NFIX UTP11 PITX3 CTDNEP1 TOB1-AS1 CNOT4 TAF12-DT RBM24 C4orf54 MB DDIT4L SBK1 DGCR6 HIF1AN NDUFS7 GRSF1 ACTN3 COQ5 RGS9BP LRRC14B PHKB SHISA4 ASB11 PDHX RPP25L
COQ7 FTCDNL1 SIRT4 AAMDC GTPBP8 CNKSR1 TTC33 CLIC5 PLA2G4C NAA30 LINC01563 TTN NRAP PDE4DIP ZFPM2 UBR3 LINC02188 RNFT1-DT SMYD1 UBE2G1 PLPP7 KANSL2 TPRKB PFKM SLC29A2
